Organism: Homo sapiens
Source: Harmonizome dataset DISEASES Text-mining Gene-Disease Association Evidence Scores 2025
Set type: disease
Association: gene-disease associations from automated text-mining of biomedical literature
Measurement: association by text-mining

Genes (322):
CRP TNF IL17A HLA-B ERAP1 IL23R IL6 IL1B CD4 IL22 IFNG SAA2 IL1A CD8A MRAP SAA1 HLA-C B2M IL17F ERAP2 TNFSF11 IL10 IL23A MEFV ACAN
KIR3DL2 HLA-DRB1 IL17RA DKK1 PRTN3 SOST CREG1 NOD2 MMP3 IL4 TYK2 IL2 TNFRSF10A CXCL8 HLA-A CD80 TNFRSF11B CSF2 TGFB1 IL17RC JAK1 TNFRSF1A IL18 ALB TLR4
CARD9 STAT3 PTH PDE4A BGLAP JAK3 IL1RN CD163 JAK2 IL6R IL13 IL25 STAT4 TNFAIP3 AGBL2 FOXP3 CCL2 IL17D KIF21B KLRC4 CTLA4 CCL20 COL2A1 IL1R2 IL17RE
IL17C C12orf57 DYNLT1 ANKH IFNA1 ANTXR2 CCR6 PTPN22 CD68 IL12RB1 TLR2 CCRL2 CD28 IL15 GPT ZAP70 IL17B HLA-DQA1 AGBL3 TNFRSF1B IL12RB2 IL26 HGD RORC BMP2
KIR3DL1 TNFSF13B TBX21 NFKB1 ICAM1 IL7 RUNX2 PSTPIP1 IL1R1 LTA CARD14 CD86 CXCL10 IL36R TAPBP TNFRSF25 NLRP3 CD69 FCGR3A STAT1 IL36RN CLEC7A FCGR3B IL5 UBAC2
LPIN2 MMP13 MMP1 PTGS2 ITGAX IL7R CD40 ACE CXCL1 RUNX3 CAMP IL19 MPO TRAF3IP2 IL33 CTSK CD74 CD40LG TNIP1 VCAM1 SYNJ2BP CD1D HP ALPL TLR9
IL38 ACP5 COMP INS RBP3 SELE IL24 NELFCD TNFSF15 IL9 KLRB1 PTPRC JUN IL17RD SP7 IFNB1 PSMB9 CCL5 MYD88 MMP9 GPR65 CCL3 HLA-DQB1 CD19 ITGAM
TLR7 CASP1 TRADD FCGR2A CXCL9 CD1C SAA2-SAA4 CXCR3 CKB NOG HSPD1 CKMT2 PTGER4 CKMT1B SRSF6 ADAMTS5 CKM CCR1 SELL TRAF6 PSTPIP2 CLEC2A MIF CCR7 S100A9
CTNNB1 ATP4A IL17RB LEP GIMAP2 ATP12A KIR2DL1 NCAM1 CD83 PRF1 IL2RA TRIM21 PTPN2 SAA4 EDNRA CSF3 BMP7 LCE3B HLA-E PADI4 BMP6 HLA-DQA2 ADA C3 MADCAM1
CHI3L1 FN1 CD27 STAT5A BMP4 STAT5B CD1B CD1E HLA-G ITGAE ECM1 F2 SUN3 ADAM17 F3 AP1S3 TAC1 CXCL12 CCL4 SOX9 PXDN THY1 SPP1 IGF1 PXDNL
XBP1 HLA-F ITGAL KLRK1 LNPEP IL11 IL18R1 TLR5 CD1A MTOR IL20RA SNRNP70 TOR1A TLR3 IRF5 CLEC2D CDKAL1 RETNLB CD276 HSPA1L SERPINA1 GAPDH LCE3C PDE6B HPD
CXCR5 NCR2 IL2RB S100A12 IL20RB IL37 PIK3C2A CD38 LRP5 MNDA LCN2 SH2B3 PRDM1 IL32 CSF1 TIMP1 FCGR1A CXCL13 SOCS1 IRF4 CXCR4 CCR2 OSM EXOC3L1 CCR5
RETN GZMB TNFRSF10B CLEC2B NFKBIA LCE3A MMP2 ATG16L1 ACTB CD2 ACKR2 IDO1 IFNA2 IRAK1 NFATC1 IL22RA1 GDF5 GIMAP4 HLA-DPB1 IFNLR1 ENO1 IFIH1

Set: Spondyloarthropathy
Heterogeneous group of arthritic diseases sharing clinical and radiologic features. They are associated with the HLA-B27 ANTIGEN and some with a triggering infection. Most involve the axial joints in the SPINE, particularly the SACROILIAC JOINT, but can also involve asymmetric peripheral joints. Subsets include ANKYLOSING SPONDYLITIS; REACTIVE ARTHRITIS; PSORIATIC ARTHRITIS; and others. (Experimental Factor Ontology, EFO_0000706)
